Gene list: Insulin/IGF pathway-protein kinase B signaling cascade Homo sapiens P00033
Species: Homo sapiens
Database: Enrichr library Panther 2016
Set type: genes taking part in a curated pathway
Resource: http://www.pantherdb.org/pathway/

Genes (34):
- AKT1 (AKT serine/threonine kinase 1)
- AKT2 (AKT serine/threonine kinase 2)
- FOXO1 (forkhead box O1)
- FOXO3 (forkhead box O3)
- GSK3A (glycogen synthase kinase 3 alpha)
- GSK3B (glycogen synthase kinase 3 beta)
- IGF1 (insulin like growth factor 1)
- IGF1R (insulin like growth factor 1 receptor)
- IGF2 (insulin like growth factor 2)
- IGF2R (insulin like growth factor 2 receptor)
- INPPL1 (inositol polyphosphate phosphatase like 1)
- INS (insulin)
- INSR (insulin receptor)
- INSRR (insulin receptor related receptor)
- IRS1 (insulin receptor substrate 1)
- IRS2 (insulin receptor substrate 2)
- IRS4 (insulin receptor substrate 4)
- MDM2 (MDM2 proto-oncogene)
- MDM4 (MDM4 regulator of p53)
- PDPK1 (3-phosphoinositide dependent protein kinase 1)
- PIK3C2A (phosphatidylinositol-4-phosphate 3-kinase catalytic subunit type 2 alpha)
- PIK3C2B (phosphatidylinositol-4-phosphate 3-kinase catalytic subunit type 2 beta)
- PIK3C3 (phosphatidylinositol 3-kinase catalytic subunit type 3)
- PIK3CA (phosphatidylinositol-4,5-bisphosphate 3-kinase catalytic subunit alpha)
- PIK3CB (phosphatidylinositol-4,5-bisphosphate 3-kinase catalytic subunit beta)
- PIK3CD (phosphatidylinositol-4,5-bisphosphate 3-kinase catalytic subunit delta)
- PIK3CG (phosphatidylinositol-4,5-bisphosphate 3-kinase catalytic subunit gamma)
- PIK3R1 (phosphoinositide-3-kinase regulatory subunit 1)
- PIK3R2 (phosphoinositide-3-kinase regulatory subunit 2)
- PIK3R3 (phosphoinositide-3-kinase regulatory subunit 3)
- PIK3R5 (phosphoinositide-3-kinase regulatory subunit 5)
- PTEN (phosphatase and tensin homolog)
- TSC1 (TSC complex subunit 1)
- TSC2 (TSC complex subunit 2)
